Organism: Homo sapiens
Source: miEAA, NPInter mature

microRNAs (9):
hsa-miR-3149, hsa-miR-219a-2-3p, hsa-miR-378a-5p, hsa-miR-342-3p, hsa-miR-155-3p, hsa-miR-138-2-3p, hsa-miR-29a-3p, hsa-miR-384, hsa-miR-589-3p

microRNA set: IQSEC1
